# paraganglioma

Organism: Saccharomyces cerevisiae S288C
Source: Alliance of Genome Resources disease annotations
Evidence codes: IEA electronic annotation; IMP mutant phenotype; ISS sequence or structural similarity

A pheochromocytoma that arises in extraadrenal sympathetic ganglia.

Associated genes (9):
- SDH1 (succinate dehydrogenase flavoprotein subunit SDH1): implicated, IMP PMID:28724664; ISS based on SDHA (Hsa) PMID:28724664
- SDH2 (succinate dehydrogenase iron-sulfur protein subunit SDH2): implicated via orthology, IEA based on SDHB (Hsa), sdhb-1 (Cel) | implicated, ISS based on SDHB (Hsa) PMID:19261679
- SDH3 (succinate dehydrogenase cytochrome b subunit SDH3): implicated via orthology, IEA based on SDHC (Hsa), Sdhc (Mmu), mev-1 (Cel)
- SDH4 (succinate dehydrogenase membrane anchor subunit SDH4): implicated, IMP PMID:25328978; ISS based on SDHD (Hsa) PMID:25328978 | implicated via orthology, IEA based on SDHD (Hsa), Sdhd (Mmu)
- SDH5 (succinate dehydrogenase assembly factor SDH5): implicated, ISS based on SDHAF2 (Hsa) PMID:25860149
- SDH7 (Sdh7p): implicated, ISS based on SDHAF3 (Hsa) PMID:28738844
- SHH3 (protein SHH3): implicated via orthology, IEA based on SDHC (Hsa), Sdhc (Mmu), mev-1 (Cel)
- SHH4 (protein SHH4): implicated, IMP PMID:25328978; ISS based on SDHD (Hsa) PMID:25328978 | implicated via orthology, IEA based on SDHD (Hsa), Sdhd (Mmu)
- TIM18 (Tim18p): implicated via orthology, IEA based on SDHD (Hsa), Sdhd (Mmu)

Further genes annotated to more specific terms (2):
- SDH9 (succinate dehydrogenase SDH9)
- KGD2 (dihydrolipoyl transsuccinylase)

Identifier: DOID:0050773
Synonyms: CBT1; chemodectoma; chemodectomas; Extra-Adrenal Paraganglioma; Extra-Adrenal Paragangliomas; extra-adrenal sympathetic paraganglioma
Parent terms: is a autosomal dominant disease; is a pheochromocytoma
Child terms with annotated genes: Carney-Stratakis syndrome (6); Hereditary Paraganglioma-Pheochromocytoma Syndromes (10)
